# Abnormal Mandible Morphology MP:0000458

Organism: Mus musculus
Source: Enrichr library MGI Mammalian Phenotype Level 4 2024
Set type: genes associated with a phenotype
Resource: http://www.informatics.jax.org/

Genes (58):
Alkbh1, Amelx, Ano5, Asap1, Bmp7, Cacna1s, Cbfb, Ccnd1, Chrd, Crkl, Dlx5, Ednra, Egr2, Fbn2, Fign, Foxi3, Fuz, Gata3, Gkn1, Grb2, Gsc, Hat1, Hhat, Ibsp, Ids,
Ifitm5, Klf2, Lrrk1, Msx1, Nabp2, Nedd4, Otx2, Pappa2, Pax9, Pitx2, Postn, Prdm16, Prrx1, Pthlh, Ror2, Rpgrip1l, Satb2, Sfn, Slc25a21, Smad2, Spred1, Spry2, Spry4, Tent5a, Tfap2a,
Tgfb2, Tmem107, Tnfrsf11b, Tnn, Vegfa, Ybx1, Zic3, Zmpste24
